Organism: Mus musculus
Source: miEAA, GO Annotations indirect mature

microRNAs (25):
mmu-miR-15a-5p, mmu-miR-709, mmu-miR-10a-5p, mmu-miR-139-5p, mmu-miR-495-3p, mmu-miR-9-5p, mmu-miR-24-3p, mmu-miR-590-3p, mmu-miR-7b-5p, mmu-miR-124-3p, mmu-miR-129-5p, mmu-miR-10b-5p, mmu-miR-26a-5p, mmu-miR-297a-5p, mmu-miR-19b-3p, mmu-miR-339-5p, mmu-miR-3075-5p, mmu-miR-3082-5p, mmu-miR-1192, mmu-miR-340-5p, mmu-miR-706, mmu-miR-149-5p, mmu-miR-181a-5p, mmu-miR-17-5p, mmu-miR-7a-5p

microRNA set: NAD+-protein ADP-ribosyltransferase activity (GO:1990404)
